complement component 2 deficiency
Rattus norvegicus, Alliance of Genome Resources disease annotations

A complement deficiency that is characterized by recurrent bacterial infections, has material basis in autosomal recessive inheritance of mutation in the C2 gene.

Identifier: DOID:0060295
Synonyms: C2D; C2 DEFICIENCY
Parent terms: is a complement deficiency
Evidence codes: IEA electronic annotation

Associated genes (2):
- C2 (complement C2): implicated via orthology, IEA based on C2 (Hsa)
- Cfb (complement factor B): implicated via orthology, IEA based on C2 (Hsa)
